# Exc L6 Fezf2 Klk7 (id:230)

Organism: Homo sapiens
Source: Enrichr library HuBMAP ASCT plus B augmented w RNAseq Coexpression
Set type: marker genes of a cell type
Resource: https://hubmapconsortium.github.io/ccf-asct-reporter/

Genes (97):
- JAK1 (Janus kinase 1)
- CLIP4 (CAP-Gly domain containing linker protein family member 4)
- TRIM22 (tripartite motif containing 22)
- ETS1 (ETS proto-oncogene 1, transcription factor)
- STK17B (serine/threonine kinase 17b)
- MSC (musculin)
- IFI16 (interferon gamma inducible protein 16)
- S1PR1 (sphingosine-1-phosphate receptor 1)
- APOL6 (apolipoprotein L6)
- CDC42EP3 (CDC42 effector protein 3)
- LRRC8C (leucine rich repeat containing 8 VRAC subunit C)
- FAS (Fas cell surface death receptor)
- GBP3 (guanylate binding protein 3)
- CERKL (CERK like autophagy regulator)
- TMEM71 (transmembrane protein 71)
- SLFN5 (schlafen family member 5)
- ERAP1 (endoplasmic reticulum aminopeptidase 1)
- TNFAIP8 (TNF alpha induced protein 8)
- SAMD9L (sterile alpha motif domain containing 9 like)
- ANTXR2 (ANTXR cell adhesion molecule 2)
- EVI2B (ecotropic viral integration site 2B)
- LSP1 (lymphocyte specific protein 1)
- AKAP13 (A-kinase anchoring protein 13)
- MSN (moesin)
- RBMS1 (RNA binding motif single stranded interacting protein 1)
- APBB1IP (amyloid beta precursor protein binding family B member 1 interacting protein)
- SLC9A9 (solute carrier family 9 member A9)
- SLFN11 (schlafen family member 11)
- WIPF1 (WAS/WASL interacting protein family member 1)
- IFI44 (interferon induced protein 44)
- CARD16 (caspase recruitment domain family member 16)
- DOCK10 (dedicator of cytokinesis 10)
- B2M (beta-2-microglobulin)
- DDX60L (DExD/H-box 60 like)
- AHR (aryl hydrocarbon receptor)
- HLA-E (major histocompatibility complex, class I, E)
- TRIM38 (tripartite motif containing 38)
- TNFAIP3 (TNF alpha induced protein 3)
- HLA-A (major histocompatibility complex, class I, A)
- CTSS (cathepsin S)
- TGFBR2 (transforming growth factor beta receptor 2)
- SRGN (serglycin)
- CARD6 (caspase recruitment domain family member 6)
- IRAK3 (interleukin 1 receptor associated kinase 3)
- GBP2 (guanylate binding protein 2)
- BTN3A3 (butyrophilin subfamily 3 member A3)
- DPYD (dihydropyrimidine dehydrogenase)
- LY96 (lymphocyte antigen 96)
- NR3C1 (nuclear receptor subfamily 3 group C member 1)
- EPSTI1 (epithelial stromal interaction 1)
- SERPINB8 (serpin family B member 8)
- TLR1 (toll like receptor 1)
- PHF11 (PHD finger protein 11)
- EMP3 (epithelial membrane protein 3 (MAM blood group))
- GLIPR1 (GLI pathogenesis related 1)
- LPXN (leupaxin)
- ATP10D (ATPase phospholipid transporting 10D (putative))
- SP100 (SP100 nuclear body protein)
- HACD4 (3-hydroxyacyl-CoA dehydratase 4)
- SH3GLB1 (SH3 domain containing GRB2 like, endophilin B1)
- DDX60 (DExD/H-box helicase 60)
- BTN3A1 (butyrophilin subfamily 3 member A1)
- SLFN12 (schlafen family member 12)
- ITGA4 (integrin subunit alpha 4)
- CYLD (CYLD lysine 63 deubiquitinase)
- NLRC5 (NLR family CARD domain containing 5)
- LOC101927439 (uncharacterized LOC101927439)
- SAMD9 (sterile alpha motif domain containing 9)
- ELK3 (ETS transcription factor ELK3)
- ANXA1 (annexin A1)
- EVI2A (ecotropic viral integration site 2A)
- TRAF1 (TNF receptor associated factor 1)
- CASP4 (caspase 4)
- ZNF655 (zinc finger protein 655)
- MBNL1 (muscleblind like splicing regulator 1)
- MAML2 (mastermind like transcriptional coactivator 2)
- CD44 (CD44 molecule (IN blood group))
- MDFIC (MyoD family inhibitor domain containing)
- PRDM1 (PR/SET domain 1)
- VIM (vimentin)
- GBP1 (guanylate binding protein 1)
- RFTN1 (raftlin, lipid raft linker 1)
- HLA-B (major histocompatibility complex, class I, B)
- BTN3A2 (butyrophilin subfamily 3 member A2)
- PTGER4 (prostaglandin E receptor 4)
- SLAMF7 (SLAM family member 7)
- CTSO (cathepsin O)
- CLEC2B (C-type lectin domain family 2 member B)
- IL7R (interleukin 7 receptor)
- FLI1 (Fli-1 proto-oncogene, ETS transcription factor)
- DSE (dermatan sulfate epimerase)
- PDCD1LG2 (programmed cell death 1 ligand 2)
- STX11 (syntaxin 11)
- PSMB8 (proteasome 20S subunit beta 8)
- ARHGAP31 (Rho GTPase activating protein 31)
- DOCK2 (dedicator of cytokinesis 2)
- CASP1 (caspase 1)
